Organism: Xenopus laevis
Source: Gene Ontology annotations
Aspect: biological process
Evidence codes: IEA electronic annotation

Genes annotated directly: acts upstream of or within, IEA (17):
- ednrb.L (endothelin receptor type B L homeolog)
- ednra.L (endothelin receptor type A L homeolog)
- ednrb2.S (endothelin receptor B subtype 2 S homeolog)
- ednrb.S (endothelin receptor type B S homeolog)
- uts2.S (urotensin 2 S homeolog)
- corin.L (corin, serine peptidase L homeolog)
- uts2b.L (urotensin 2B L homeolog)
- uts2rl.S (urotensin 2 receptor-like S homeolog)
- uts2rl.L (urotensin 2 receptor-like L homeolog)
- uts2r.S (urotensin 2 receptor S homeolog)
- agtr2.L (angiotensin II receptor type 2 L homeolog)
- corin.S (corin, serine peptidase S homeolog)
- ednra.S (endothelin receptor type A S homeolog)
- ednrb2.L (endothelin receptor B subtype 2 L homeolog)
- uts2r.L (urotensin 2 receptor L homeolog)
- uts2.L (urotensin 2 L homeolog)
- uts2b.S (urotensin 2B S homeolog)

Further genes annotated to more specific terms (3):
- bmpr2.S (bone morphogenetic protein receptor type II S homeolog)
- id2.L (inhibitor of DNA binding 2 L homeolog)
- id2.S (inhibitor of DNA binding 2 S homeolog)

GO term: regulation of blood pressure
Any process that modulates the force with which blood travels through the circulatory system. The process is controlled by a balance of processes that increase pressure and decrease pressure.
Identifier: GO:0008217
Synonyms: blood pressure regulation
Parent terms: is a regulation of biological quality; part of blood circulation
Child terms with annotated genes: regulation of lung blood pressure (1); positive regulation of blood pressure (2)
